# 11-beta-hydroxysteroid dehydrogenase (NADP+) activity

Organism: Macaca mulatta
Source: Gene Ontology annotations
Aspect: molecular function
Evidence codes: IBA biological aspect of ancestor; IEA electronic annotation

Catalysis of the reaction: an 11-beta-hydroxysteroid + NADP+ = an 11-oxosteroid + NADPH + H+.

Genes annotated directly (1):
- HSD11B1 (hydroxysteroid 11-beta dehydrogenase 1): enables, IBA; IEA

Further genes annotated to more specific terms (1):
- HSD11B1L (hydroxysteroid 11-beta dehydrogenase 1 like)

Identifier: GO:0070524
Parent terms: is a steroid dehydrogenase activity, acting on the CH-OH group of donors, NAD or NADP as acceptor
Child terms with annotated genes: cortisol dehydrogenase (NADP+) activity (1)
